# SOX2 (SRY-box transcription factor 2)

Organism: Homo sapiens
Source: ChEA3 tissue library, prostate
Content: genes co-expressed with the factor in samples of this tissue

Co-expressed genes (300):
DAZ1, H1-9P, DMRTB1, C6orf15, MYCN, ACTG1P22, DAZ2, TMPRSS5, RBM38, ACTL8, HMX2, ESX1, RSPO4, SMTNL2, MFNG, PSD2, TNFSF8, C7orf33, HOXA4, NOXO1, PLA2G4A, PDCL2, PIK3R5, CLPSL2, POU2F3,
KCNB2, OLIG2, HMX3, ISM2, POU2AF2, RP11-529A4.12, LIN28B, RP11-330H6.5, SAP25, NMU, RCOR2, HEPACAM2, DGKI, CENPV, MIR9-1HG, CORO2B, HOXA2, SPIB, TSPAN12, RGS21, OLIG1, TUBB2B, HOXC11, NRTN, OLFM3,
APOBEC1, CTD-2545M3.6, ATP2A3, MSRB1P1, LZTS1, IGHV5-78, BMX, AVPR2, INSM1, RGS13, FADS2B, COL9A3, USP41P, MATK, NUS1P2, TMEM108, TLX3, SH2D6, AVIL, ARHGEF19, HSPA2, IRAG2, IL17RB, CNR1, MYBPC2,
HCK, HLA-DPB2, SYK, GFI1B, AGRP, TAMALIN, NCF4, REC8, ALOX5, GUCA1A, DAZ4, TTYH1, ARHGAP4, KDM1A, TRPM5, RP11-83M16.4, HOXC10, CYP3A7, ASCL2, SERPINF2, DPYSL5, PLEKHJ1, GNG13, RP9P, PSMB8,
TLX1, RP11-358N4.3, RP11-345F18.1, LANCL3, KCNIP4, AC006539.2, OR13A1, GCK, AC018641.7, HOXC5, SPATA16, CORO1A, OGDHL, NEUROG1, UBE2QL1, GALNT14, UBTFL1, CNPY1, VMA22, SULT4A1, ALKAL1, NAB1, HTR3E, LIMD2, RP5-1187M17.10,
BAX, RP11-546B8.6, ZNF804A, SVOPL, DPYSL3, ARL9, GNAT3, VOPP1, PRSS29P, INTS6L, RASD2, TRIM53AP, KCNJ4, BIK, COL2A1, ALLC, HOXA3, DGKZ, HOXA9, GAS7, VWDE, BCL11A, CSK, PLD6, RP11-69L16.6,
TAS1R3, BNIP5, DRD5, PDPN, CORO7, SCN3A, ZKSCAN7P1, OR5G3, DRD5P2, DRD5P1, PTK7, SOSTDC1, RP11-313C15.2, GPC2, GTF3C5, PRSS21, OVOL3, CCNP, IGLV7-35, CHAT, UCP2, YWHABP1, SERTAD4, PDE2A, EXOSC5,
PLXNA2, IMP4, CNTN6, OR7E83P, UNC93B1, PLCB2, PCBP4, CH17-13I23.2, FANCL, CPSF4L, CPB1, HPDL, PRR15, FAT3, EDAR, RP11-540B6.2, ZNF488, CERK, CBFA2T3, RASSF6, VAMP8, TAGLN3, HMGN3, CRB3P1, AL133244.1,
PGAP4, MT3, HAUS1P3, ANXA1, SLC5A6, RP9, DLL1, CASP6, CSRP2, TLR9, ABCB9, TGIF2, STK11IP, NKAIN1P1, DRC11, KCNH3, LSM7, MEST, GSTP1, XK, CENPUP2, ATP6V0A4, RP11-746P2.3, MORC1, AKR1B1,
HPGDS, TUBA1A, ADAMTS12, PAK6, CCDC8, XCL1, RP11-364B14.3, PROM1, PLEKHG6, EIF2B5, LOC102724560, INPP5D, MACROH2A2, LZTS2, CCL25, KLK13, TNFRSF25, CXXC5, FAHD2B, RP5-961K14.1, BID, IL12A, ADAMTS18, ST3GAL4, AC110615.1,
CALHM3, RP11-109N23.6, RP11-118B18.3, DOK5, NDUFB8, ATP6V1B1, RGS16, LRIG3, RP4-738P11.4, SPINDOC, RPL34P17, FRMD7, FGFR3, AUP1, MTCO1P42, WNT6, NKX1-2, DYNLT1, C1orf198, CNN3, RCC2, ITPA, EZR, DEF6, IGSF9,
RP11-540B6.3, RP11-451F20.1, H3C8, GLUL, PSMB10, CEACAM19, FABP5, ARMCX2, SPSB4, TBX18, VWCE, VANGL2, KHDC1L, ISYNA1, TMSB4XP8, SNRPA, ABT1, KBTBD2, LYPLA2, PROX1, RTKN, PLPP2, TINAGL1, MAP6D1, KIT
